Organism: Candida albicans SC5314
Source: Gene Ontology annotations
Aspect: molecular function
Evidence codes: IBA biological aspect of ancestor

Genes annotated directly (1):
- ARO1 (Aro1p): enables, IBA

GO term: 3-phosphoshikimate 1-carboxyvinyltransferase activity
Catalysis of the reaction: 3-phosphoshikimate + phosphoenolpyruvate = 5-O-(1-carboxyvinyl)-3-phosphoshikimate + phosphate.
Identifier: GO:0003866
Parent terms: is a transferase activity, transferring alkyl or aryl (other than methyl) groups
